Organism: Drosophila melanogaster
Source: Gene Ontology annotations
Aspect: biological process
Evidence codes: IMP mutant phenotype

Genes annotated directly (1):
- Targ (Tarag): involved in, IMP PMID:34107298

GO term: acetate transmembrane transport
The process in which acetate is transported across a membrane. Acetate is the 2-carbon carboxylic acid ethanoic acid.
Identifier: GO:0035433
Synonyms: acetate membrane transport
Parent terms: is a acetate transport; is a carboxylic acid transmembrane transport
